odontoblast differentiation
Macaca mulatta, Gene Ontology annotations

The process in which a relatively unspecialized cell of neural crest origin acquires the specialized features of an odontoblast, a cell on the outer surface of the dental pulp whose biological function is the creation of dentin.

Identifier: GO:0071895
Parent terms: is a neuroepithelial cell differentiation
Aspect: biological process
Evidence codes: IEA electronic annotation

Genes annotated directly (3):
- TGFB1 (transforming growth factor beta 1): involved in, IEA
- DLX3 (distal-less homeobox 3): involved in, IEA
- SMAD2 (SMAD family member 2): involved in, IEA
